GO term: respiratory chain complex I
Species: Candida tropicalis MYA-3404
Database: Gene Ontology annotations
Description: Respiratory chain complex I is an enzyme of the respiratory chain. It consists of several polypeptide chains and is L-shaped, with a horizontal arm lying in the membrane and a vertical arm that projects into the matrix. The electrons of NADH enter the chain at this complex.
Identifier: GO:0045271
Synonyms: NADH dehydrogenase (ubiquinone) complex; NADH dehydrogenase complex (ubiquinone); NADH-Q oxidoreductase complex
Parent terms: is a NADH dehydrogenase complex; is a respiratory chain complex; is a transmembrane transporter complex
Aspect: cellular component
Evidence codes: IEA electronic annotation

Genes annotated directly (2):
- CTRG_04000 (uncharacterized protein): part of, IEA
- CTRG_03021 (uncharacterized protein): part of, IEA
